Organism: Aspergillus nidulans FGSC A4
Source: Gene Ontology annotations
Aspect: biological process
Evidence codes: IBA biological aspect of ancestor

Genes annotated directly (1):
- ANIA_07350: involved in, IBA

GO term: eukaryotic translation initiation factor 4F complex assembly
The aggregation, arrangement and bonding together of a set of components to form the eukaryotic translation initiation factor 4F complex.
Identifier: GO:0097010
Synonyms: eIF-4F assembly; eIF4F assembly
Parent terms: is a protein-containing complex assembly
